Transcription factor: Trim13 (tripartite motif-containing 13)
Species: Mus musculus
Database: TFLink, small-scale evidence

Targets (2):
- Apoa1 (apolipoprotein A-I): inferred by curator [TRRUST]; PMID 29087512, 18441373
- Ppig (peptidyl-prolyl isomerase G (cyclophilin G)): inferred by curator [TRRUST]; PMID 29087512, 10757780
